wobble position ribose methylation
Aspergillus nidulans FGSC A4, Gene Ontology annotations

The process in which the ribose base of the nucleotide at position 34 in the anticodon of a tRNA is post-transcriptionally methylated at the 2'O position.

Identifier: GO:0002130
Parent terms: is a tRNA nucleoside ribose methylation
Aspect: biological process
Evidence codes: IBA biological aspect of ancestor

Genes annotated directly (2):
- ANIA_05215 (tRNA (34-2'-O)-methyltransferase regulator RTT10): involved in, IBA
- ANIA_01751 (tRNA methyltransferase TRM7): involved in, IBA
